Disease: Muscular hypotonia of the trunk
Species: Homo sapiens
Database: DisGeNET, all sources
UMLS: C1853743
Class: Finding

Score 0.3 or more (2):
- PAX7 (paired box 7)
- VAMP2 (vesicle associated membrane protein 2)

Score 0.1 to 0.3 (154):
ADAR, ADCY5, AMPD2, ASNS, ATP1A3, KIF1A, CACNA1C, CACNA1E, COL2A1, COL11A2, CTNNB1, DARS1, DCX, DDC, DHPS, DYNC1H1, FGF12, FOXG1, GCK, GLS, GM2A, GRIA3, GRIN2D, HTT, IGHMBP2,
INS, PDX1, KCNJ11, KCNQ2, MECP2, NDUFA1, NDUFS2, NEUROD2, OPA1, PAFAH1B1, PCCA, PCCB, CHMP1A, PIGA, PIK3R2, PMM2, PRPS1, PTCH1, PTS, SCN8A, SLC6A3, SLC6A9, SLC18A2, SOX10, SPR,
STXBP1, ABCC8, TH, SLC35A2, PCGF2, PLA2G6, CASK, CACNA1G, AP3D1, PIGQ, CACNA2D2, AIMP1, RUSC2, CERT1, ALG3, GPHN, WARS2, TUBB3, TUBB4A, SLC30A9, RNASEH2A, FARS2, PDE10A, AP4S1, CHP1,
TREX1, DHX30, RAB18, EMC1, PLCB1, DENND5A, NEDD4L, SLC39A14, RAB3GAP2, COG4, SAMHD1, PARS2, NECAP1, CYFIP2, PCLO, OSTM1, PYCR2, ALG6, EXOSC3, PAM16, TRAPPC12, IER3IP1, PIGP, PCDH12, ACTL6B,
UFC1, LIPT1, WWOX, TSPEAR-AS1, TSPEAR, NDUFB11, MAGEL2, NSUN2, PNPO, VPS13D, ATAD3A, ELP2, VPS11, KLHL7, SMG9, NSMCE3, WDR45B, MRPS22, GJC2, KIDINS220, HACE1, SLC25A19, PIEZO2, IFIH1, MBOAT7,
RNASEH2B, UBA5, DHDDS, TARS2, SLC19A3, TSEN2, RNASEH2C, HYCC1, WDR73, PIGY, GFM1, PNPT1, UBE3B, ISCA2, GLYCTK, TMTC3, AFG2A, ARX, ACSF3, BRAT1, NALCN, SLC13A5, UNC80, NEXMIF, NHLRC2,
ALG11, OCLN, NPHP3-ACAD11, EMC1-AS1
